positive regulation of lamellipodium organization
Mus musculus, Gene Ontology annotations

Any process that activates or increases the frequency, rate or extent of lamellipodium organization.

Identifier: GO:1902745
Synonyms: up regulation of lamellipodium organization; up-regulation of lamellipodium organization; upregulation of lamellipodium organization
Parent terms: is a positive regulation of cell projection organization; is a regulation of lamellipodium organization
Regulates: positively regulates lamellipodium organization
Child terms with annotated genes: positive regulation of lamellipodium assembly (30); positive regulation of lamellipodium morphogenesis (6)
Aspect: biological process
Evidence codes: IEA electronic annotation; IMP mutant phenotype; ISO sequence orthology; ISS sequence or structural similarity

Genes annotated directly (2):
- Carmil1 (capping protein regulator and myosin 1 linker 1): involved in, IMP PMID:16054028; IEA; ISO
- Carmil2 (capping protein regulator and myosin 1 linker 2): involved in, ISS; ISO

Further genes annotated to more specific terms (35):
Abi2, Actr2, Actr3, Akirin1, Aqp1, Arpc2, Atp7a, Auts2, Avil, Brk1, Cdc42, Cfl1, Clrn1, Coro1b, Coro1c, Cyfip1, Dnm2, Enpp2, Frmd7, Fscn1, Hdac4, Hsp90aa1, Mstn, Mtor, Nckap1,
Pik3r1, Plce1, Rac1, Rac2, Rreb1, Src, Twf2, Vil1, Wasf2, Wnt1
